# Mackenzie's Mission_Reproductive Carrier Screening (part 3 of 4)

Organism: Homo sapiens
Source: PanelApp Australia gene panels (green: diagnostic grade; amber: borderline; red: low evidence)

This panel has been developed by Mackenzie's Mission, a reproductive carrier screening project that will offer testing to 10,000 couples. Criteria used to select genes are: the condition should be life-limiting or disabling, with childhood onset, such that couples would be likely to take steps to avoid having an affected child; and/or be one for which early diagnosis and intervention would substantially change outcome (PMID: 32678339). The panel is managed by Mackenzie's Mission. Please note this panel is no longer in use but represents a historical record of the gene list used by Mackenzie's Mission.

Genes on the panel, continued:
- LMAN1: green, (biallelic; Combined factor V and VIII deficiency, 227300 (3))
- LMBR1: green, (biallelic; Acheiropody, 200500 (3))
- LMBRD1 (LMBR1 domain containing 1): green, (biallelic; Methylmalonic aciduria and homocystinuria, cblF type, 277380 (3))
- LMNA: green, (biallelic; Restrictive dermopathy, lethal, 275210 (3))
- LMOD3: green, (biallelic; Nemaline myopathy 10, 616165 (3))
- LONP1: green, (biallelic; CODAS syndrome, 600373 (3))
- LPIN1: green, (biallelic; Myoglobinuria, acute recurrent, autosomal recessive, 268200 (3))
- LPIN2: green, (biallelic; Majeed syndrome, 609628 (3))
- LPL: green, (biallelic; Lipoprotein lipase deficiency, 238600 (3))
- LRAT: green, (biallelic; Leber congenital amaurosis 14, 613341 (3))
- LRBA: green, (biallelic; Immunodeficiency, common variable, 8, with autoimmunity, 614700 (3))
- LRIG2: green, (biallelic; Urofacial syndrome 2, 615112 (3))
- LRMDA: green, (biallelic; Albinism, oculocutaneous, type VII, 615179 (3))
- LRP2: green, (biallelic; Donnai-Barrow syndrome, 222448 (3))
- LRP4: green, (biallelic; Cenani-Lenz syndactyly syndrome, 212780 (3))
- LRP5: green, (biallelic; Osteoporosis-pseudoglioma syndrome, 259770 (3))
- LRPPRC: green, (biallelic; Leigh syndrome, French-Canadian type, 220111 (3))
- LRSAM1: green, (biallelic; Charcot-Marie-Toothe disease, axonal, type 2P, 614436 (3))
- LTBP3: green, (biallelic; Tooth agenesis, selective, 6, 613097 (3))
- LTBP4: green, (biallelic; Cutis laxa, autosomal recessive, type IC, 613177 (3))
- LYRM7: green, (biallelic; Mitochondrial complex III deficiency, nuclear type 8, 615838 (3), Autosomal recessive)
- LYST: green, (biallelic; Chediak-Higashi syndrome, 214500 (3))
- LZTFL1: green, (biallelic; Bardet-Biedl syndrome 17, 615994 (3))
- MALT1: green, (biallelic; Immunodeficiency 12, 615468 (3))
- MAN1B1: green, (biallelic; Mental retardation, autosomal recessive 15, 614202 (3))
- MAN2B1: green, (biallelic; Mannosidosis, alpha-, types I and II, 248500 (3))
- MANBA: green, (biallelic; Mannosidosis, beta, 248510 (3))
- MAOA: green, (x-linked; Brunner syndrome, 300615 (3))
- MAPKBP1: green, (biallelic; Nephronophthisis 20, 617271 (3), Autosomal recessive)
- MARS1: green, (biallelic; Interstitial lung and liver disease, 615486 (3))
- MARS2 (methionyl-tRNA synthetase 2, mitochondrial): green, (biallelic; Spastic ataxia 3, autosomal recessive, 611390 (3))
- MASP1: green, (biallelic; 3MC syndrome 1, 257920 (3))
- MBOAT7: green, (biallelic; Mental retardation, autosomal recessive 57, 617188 (3))
- MBTPS1: amber, (biallelic; ?Spondyloepiphyseal dysplasia, Kondo-Fu type, MIM #618392) PMID:32857899 PMID:32420688
- MBTPS2 (membrane bound transcription factor peptidase, site 2): green, (x-linked; IFAP syndrome with or without BRESHECK syndrome, 308205 (3))
- MC2R (melanocortin 2 receptor): green, (biallelic; Glucocorticoid deficiency, due to ACTH unresponsiveness, 202200 (3))
- MCFD2: green, (biallelic; Factor V and factor VIII, combined deficiency of, 613625 (3))
- MCM4: green, (biallelic; Natural killer cell and glucocorticoid deficiency with DNA repair defect, 609981 (3))
- MCOLN1: green, (biallelic; Mucolipidosis IV, 252650 (3))
- MCPH1: green, (biallelic; Microcephaly 1, primary, autosomal recessive, 251200 (3))
- MECP2: green, (x-linked; Encephalopathy, neonatal severe, 300673 (3))
- MED12: green, (x-linked; Lujan-Fryns syndrome, 309520 (3))
- MED17: green, (biallelic; Microcephaly, postnatal progressive, with seizures and brain atrophy, 613668 (3))
- MED23: green, (biallelic; Mental retardation, autosomal recessive 18, 614249 (3))
- MED25: green, (biallelic; Basel-Vanagait-Smirin-Yosef syndrome, 616449 (3))
- MEGF10: green, (biallelic; Myopathy, areflexia, respiratory distress, and dysphagia, early-onset, 614399 (3))
- MEGF8: green, (biallelic; Carpenter syndrome 2, 614976 (3))
- MERTK (MER proto-oncogene, tyrosine kinase): green, (biallelic; Retinitis pigmentosa 38, 613862 (3))
- MESP2: green, (biallelic; Spondylocostal dysostosis 2, autosomal recessive, 608681 (3))
- METTL23: green, (biallelic; Mental retardation, autosomal recessive 44, 615942 (3))
- MFN2: green, (biallelic; Charcot-Marie-Tooth disease, axonal, type 2A2B, 617087 (3), Autosomal recessive)
- MFSD2A: green, (biallelic; Microcephaly 15, primary, autosomal recessive, 616486 (3), Autosomal recessive)
- MFSD8: green, (biallelic; Ceroid lipofuscinosis, neuronal, 7, 610951 (3))
- MGAT2: green, (biallelic; Congenital disorder of glycosylation, type IIa, 212066 (3))
- MGME1: green, (biallelic; Mitochondrial DNA depletion syndrome 11, 615084 (3))
- MGP: green, (biallelic; Keutel syndrome, 245150 (3))
- MICU1: green, (biallelic; Myopathy with extrapyramidal signs, 615673 (3))
- MID1: green, (x-linked; Opitz GBBB syndrome, type I, 300000 (3))
- MKKS: green, (biallelic; McKusick-Kaufman syndrome, 236700 (3))
- MKS1: green, (biallelic; Meckel syndrome 1, 249000 (3))
- MLC1: green, (biallelic; Megalencephalic leukoencephalopathy with subcortical cysts, 604004 (3))
- MLYCD: green, (biallelic; Malonyl-CoA decarboxylase deficiency, 248360 (3))
- MMAA: green, (biallelic; Methylmalonic aciduria, vitamin B12-responsive, 251100 (3))
- MMAB: green, (biallelic; Methylmalonic aciduria, vitamin B12-responsive, due to defect in synthesis of adenosylcobalamin, cblB complementation type, 251110 (3))
- MMACHC: green, (biallelic; Methylmalonic aciduria and homocystinuria, cblC type, 277400 (3))
- MMADHC: green, (biallelic; Methylmalonic aciduria and homocystinuria, cblD type, 277410 (3))
- MMP2: green, (biallelic; Multicentric osteolysis, nodulosis, and arthropathy, 259600 (3))
- MMP21: green, (biallelic; Heterotaxy, visceral, 7, autosomal, 616749 (3), Autosomal recessive)
- MMUT: green, (biallelic; Methylmalonic aciduria, mut(0) type, 251000 (3))
- MOCS1: green, (biallelic; Molybdenum cofactor deficiency A, 252150 (3))
- MOCS2 (molybdenum cofactor synthesis 2): green, (biallelic; Molybdenum cofactor deficiency B, 252160 (3))
- MOGS (mannosyl-oligosaccharide glucosidase): amber, (biallelic; Congenital disorder of glycosylation, type IIb, MIM# 606056) PMID:31925597 PMID:30587846
- MPDZ: green, (biallelic; Hydrocephalus, nonsyndromic, autosomal recessive 2, 615219 (3))
- MPI: green, (biallelic; Congenital disorder of glycosylation, type Ib, 602579 (3))
- MPL: green, (biallelic; Thrombocytopenia, congenital amegakaryocytic, 604498 (3))
- MPLKIP (M-phase specific PLK1 interacting protein): green, (biallelic; Trichothiodystrophy 4, nonphotosensitive, 234050 (3))
- MPV17: green, (biallelic; Mitochondrial DNA depletion syndrome 6 (hepatocerebral type), 256810 (3))
- MPZ: green, (biallelic; Dejerine-Sottas disease, 145900 (3))
- MRAP: green, (biallelic; Glucocorticoid deficiency 2, 607398 (3))
- MRE11: green, (biallelic; Ataxia-telangiectasia-like disorder, 604391 (3))
- MSTO1: green, (biallelic; Myopathy, mitochondrial, and ataxia, MIM#617675) PMID:31463572 PMID:30684668
- MTFMT: green, (biallelic; Combined oxidative phosphorylation deficiency 15, 614947 (3))
- MTHFD1: green, (biallelic; Combined immunodeficiency and megaloblastic anemia with or without hyperhomocysteinemia, 617780 (3), Autosomal recessive)
- MTHFR: green, (biallelic; Homocystinuria due to MTHFR deficiency, 236250 (3))
- MTM1: green, (x-linked; Myotubular myopathy, X-linked, 310400 (3))
- MTMR2: green, (biallelic; Charcot-Marie-Tooth disease, type 4B1, 601382 (3))
- MTO1: green, (biallelic; Combined oxidative phosphorylation deficiency 10, 614702 (3))
- MTR: green, (biallelic; Homocystinuria-megaloblastic anemia, cblG complementation type, 250940 (3))
- MTRFR: green, (biallelic; Combined oxidative phosphorylation deficiency 7, 613559 (3))
- MTRR (5-methyltetrahydrofolate-homocysteine methyltransferase reductase): green, (biallelic; Homocystinuria-megaloblastic anemia, cbl E type, 236270 (3))
- MTTP (microsomal triglyceride transfer protein): green, (biallelic; Abetalipoproteinemia, 200100 (3))
- MUSK: green, (biallelic; Myasthenic syndrome, congenital, 9, associated with acetylcholine receptor deficiency, 616325 (3))
- MVK: green, (biallelic; Mevalonic aciduria, 610377 (3))
- MYD88: green, (biallelic; Pyogenic bacterial infections, recurrent, due to MYD88 deficiency, 612260 (3))
- MYMK: green, (biallelic; Carey-Fineman-Ziter syndrome, 254940 (3), Autosomal recessive)
- MYO5B: green, (biallelic; Microvillus inclusion disease, 251850 (3))
- MYO7A: green, (biallelic; Usher syndrome, type 1B, 276900 (3))
- NAA10: green, (x-linked; N-terminal acetyltransferase deficiency, 300855 (3))
- NAGA: green, (biallelic; Schindler disease, type I, 609241 (3))
- NAGLU: green, (biallelic; Mucopolysaccharidosis type IIIB (Sanfilippo B), 252920 (3))
- NAGS (N-acetylglutamate synthase): green, (biallelic; N-acetylglutamate synthase deficiency, 237310 (3))
- NALCN: green, (biallelic; Hypotonia, infantile, with psychomotor retardation and characteristic facies, 615419 (3))
- NANS: green, (biallelic; Spondyloepimetaphyseal dysplasia, Camera-Genevieve type, 610442 (3), Autosomal recessive)
- NARS2: green, (biallelic; Combined oxidative phosphorylation deficiency 24, 616239 (3))
- NAXE: green, (biallelic; Encephalopathy, progressive, early-onset, with brain edema and/or leukoencephalopathy, 617186 (3), Autosomal recessive)
- NBAS (NBAS subunit of NRZ tethering complex): green, (biallelic; Short stature, optic nerve atrophy, and Pelger-Huet anomaly, 614800 (3))
- NBN: green, (biallelic; Nijmegen breakage syndrome, 251260 (3))
- NCF1: green, (biallelic; Chronic granulomatous disease due to deficiency of NCF-1, 233700 (3))
- NCF2: green, (biallelic; Chronic granulomatous disease due to deficiency of NCF-2, 233710 (3))
- NDE1: green, (biallelic; Lissencephaly 4 (with microcephaly), 614019 (3))
- NDP (norrin cystine knot growth factor NDP): green, (x-linked; Norrie disease, 310600 (3))
- NDRG1: green, (biallelic; Charcot-Marie-Tooth disease, type 4D, 601455 (3))
- NDUFA1: green, (x-linked; Mitochondrial complex I deficiency, 252010 (3))
- NDUFA10: green, (biallelic; Leigh syndrome, 256000 (3), Autosomal recessive, Mitochondrial)
- NDUFA11: green, (biallelic; Mitochondrial complex I deficiency, 252010 (3))
- NDUFAF2: green, (biallelic; Leigh syndrome, 256000 (3))
- NDUFAF5: green, (biallelic; Mitochondrial complex 1 deficiency, 252010 (3))
- NDUFAF6: green, (biallelic; Leigh syndrome due to mitochondrial complex I deficiency, 256000 (3))
- NDUFS1: green, (biallelic; Mitochondrial complex I deficiency, 252010 (3))
- NDUFS2: green, (biallelic; Mitochondrial complex I deficiency, 252010 (3))
- NDUFS4: green, (biallelic; Leigh syndrome, 256000 (3))
- NDUFS6: green, (biallelic; Mitochondrial complex I deficiency, 252010 (3))
- NDUFS7: green, (biallelic; Leigh syndrome, 256000 (3))
- NDUFS8: green, (biallelic; Leigh syndrome due to mitochondrial complex I deficiency, 256000 (3))
- NDUFV1 (NADH:ubiquinone oxidoreductase core subunit V1): green, (biallelic; Mitochondrial complex I deficiency, 252010 (3))
- NDUFV2 (NADH:ubiquinone oxidoreductase core subunit V2): green, (biallelic; Mitochondrial complex I deficiency, 252010 (3))
- NEB: green, (biallelic; Nemaline myopathy 2, autosomal recessive, 256030 (3))
- NECTIN1: green, (biallelic; Cleft lip/palate-ectodermal dysplasia syndrome, 225060 (3))
- NEK1: green, (biallelic; Short-rib thoracic dysplasia 6 with or without polydactyly, 263520 (3))
- NEK8: green, (biallelic; Renal-hepatic-pancreatic dysplasia 2, 615415 (3), Autosomal recessive)
- NEU1: green, (biallelic; Sialidosis, type I, 256550 (3))
- NEXMIF: green, (x-linked; Mental retardation, X-linked 98, MIM #300912)
- NFU1: green, (biallelic; Multiple mitochondrial dysfunctions syndrome 1, 605711 (3))
- NGF: green, (biallelic; Neuropathy, hereditary sensory and autonomic, type V, 608654 (3))
- NGLY1: green, (biallelic; Congenital disorder of deglycosylation, 615273 (3))
- NHEJ1: green, (biallelic; Severe combined immunodeficiency with microcephaly, growth retardation, and sensitivity to ionizing radiation, 611291 (3))
- NHLRC1: green, (biallelic; Epilepsy, progressive myoclonic 2B (Lafora), 254780 (3))
- NHS: green, (x-linked; Cataract 40, X-linked, 302200 (3))
- NIPAL4: green, (biallelic; Ichthyosis, congenital, autosomal recessive 6, 612281 (3))
- NKX3-2: green, (biallelic; Spondylo-megaepiphyseal-metaphyseal dysplasia, 613330 (3), Autosomal recessive)
- NKX6-2: green, (biallelic; Spastic ataxia 8, autosomal recessive, with hypomyelinating leukodystrophy, 617560 (3))
- NLGN4X: green, (x-linked; Mental retardation, X-linked, 300495 (3))
- NMNAT1: green, (biallelic; Leber congenital amaurosis 9, 608553 (3))
- NNT: green, (biallelic; Glucocorticoid deficiency 4, 614736 (3))
- NPC1: green, (biallelic; Niemann-Pick disease, type C1, 257220 (3))
- NPC2: green, (biallelic; Niemann-pick disease, type C2, 607625 (3))
- NPHP1: green, (biallelic; Joubert syndrome 4, 609583 (3))
- NPHP3: green, (biallelic; Meckel syndrome 7, 267010 (3))
- NPHP4 (nephrocystin 4): green, (biallelic; Senior-Loken syndrome 4, 606996 (3))
- NPHS1: green, (biallelic; Nephrotic syndrome, type 1, 256300 (3))
- NPHS2 (NPHS2 stomatin family member, podocin): green, (biallelic; Nephrotic syndrome, type 2, 600995 (3))
- NPR2: green, (biallelic; Acromesomelic dysplasia, Maroteaux type, 602875 (3))
- NR0B1: green, (x-linked; 46XY sex reversal 2, dosage-sensitive, 300018 (3))
- NSDHL: green, (x-linked; CK syndrome, 300831 (3))
- NSUN2: green, (biallelic; Mental retardation, autosomal recessive 5, 611091 (3))
- NT5C2: green, (biallelic; Spastic paraplegia 45, 613162 (3))
- NTNG2: amber, (biallelic; Neurodevelopmental disorder with behavioral abnormalities, absent speech, and hypotonia, MIM# 618718) PMID:31668703 PMID:31692205
- NTRK1: green, (biallelic; Insensitivity to pain, congenital, with anhidrosis, 256800 (3))
- NUBPL: green, (biallelic; Mitochondrial complex I deficiency, 252010 (3))
- NUP107: green, (biallelic; Nephrotic syndrome, type 11, 616730 (3), Autosomal recessive)
- NUP62: green, (biallelic; Striatonigral degeneration, infantile, 271930 (3))
- NUP93: green, (biallelic; Nephrotic syndrome, type 12, 616892 (3), Autosomal recessive)
- NYX: green, (x-linked; Night blindness, congenital stationary (complete), 1A, X-linked, MIM #310500)
- OBSL1: green, (biallelic; 3-M syndrome 2, 612921 (3))
- OCA2: green, (biallelic; Albinism, brown oculocutaneous, 203200 (3))
- OCLN: green, (biallelic; Band-like calcification with simplified gyration and polymicrogyria, 251290 (3))
- OCRL: green, (x-linked; Lowe syndrome, 309000 (3))
- ODAD1: green, (biallelic; Ciliary dyskinesia, primary, 20, 615067 (3))
- ODAD2: green, (biallelic; Ciliary dyskinesia, primary, 23, 615451 (3))
- OFD1: green, (x-linked; Joubert syndrome 10, 300804 (3))
- OPA1 (OPA1 mitochondrial dynamin like GTPase): green, (biallelic; Behr syndrome, 210000 (3), Autosomal recessive)
- OPA3: green, (biallelic; 3-methylglutaconic aciduria, type III, 258501 (3))
- OPHN1: green, (x-linked; Mental retardation, X-linked, with cerebellar hypoplasia and distinctive facial appearance, 300486 (3))
- OPN1LW: red, (x-linked; Blue cone monochromacy, MIM#303700; Colorblindness, protan, MIM#303900)
- ORAI1: green, (biallelic; Immunodeficiency 9, 612782 (3))
- ORC1: green, (biallelic; Meier-Gorlin syndrome 1, 224690 (3))
- ORC6: green, (biallelic; Meier-Gorlin syndrome 3, 613803 (3))
- OSGEP: green, (biallelic; Galloway-Mowat syndrome 3, 617729 (3), Autosomal recessive)
- OSTM1: green, (biallelic; Osteopetrosis, autosomal recessive 5, 259720 (3))
- OTC: green, (x-linked; Ornithine transcarbamylase deficiency, 311250 (3))
- OTUD6B: green, (biallelic; Intellectual developmental disorder with dysmorphic facies, seizures, and distal limb anomalies, 617452 (3), Autosomal recessive)
- P3H1: green, (biallelic; Osteogenesis imperfecta, type VIII, 610915 (3))
- PAH: green, (biallelic; Phenylketonuria, 261600 (3))
- PAK3: green, (x-linked; Mental retardation, X-linked 30/47, 300558 (3))
- PANK2: green, (biallelic; Neurodegeneration with brain iron accumulation 1, 234200 (3))
- PAPSS2 (3'-phosphoadenosine 5'-phosphosulfate synthase 2): green, (biallelic; Brachyolmia 4 with mild epiphyseal and metaphyseal changes, 612847 (3))
- PC: green, (biallelic; Pyruvate carboxylase deficiency, 266150 (3))
- PCCA: green, (biallelic; Propionicacidemia, 606054 (3))
- PCCB (propionyl-CoA carboxylase subunit beta): green, (biallelic; Propionicacidemia, 606054 (3))
- PCDH12: green, (biallelic; Microcephaly, seizures, spasticity, and brain calcification, 251280 (3), Autosomal recessive)
- PCDH15: green, (biallelic; Usher syndrome, type 1F, 602083 (3))
- PCNT (pericentrin): green, (biallelic; Microcephalic osteodysplastic primordial dwarfism, type II, 210720 (3))
- PCSK1 (proprotein convertase subtilisin/kexin type 1): green, (biallelic; Obesity with impaired prohormone processing, 600955 (3))
- PCYT1A: green, (biallelic; Spondylometaphyseal dysplasia with cone-rod dystrophy, 608940 (3))
- PDE6B: red, (biallelic; Retinitis pigmentosa-40, MIM #613801)
- PDE6C: green, (biallelic; Cone dystrophy 4, 613093 (3))
- PDHA1: green, (x-linked; Pyruvate dehydrogenase E1-alpha deficiency)
- PDHB: green, (biallelic; Pyruvate dehydrogenase E1-beta deficiency, 614111 (3))
- PDP1: green, (biallelic; Pyruvate dehydrogenase phosphatase deficiency, 608782 (3))
- PEPD: green, (biallelic; Prolidase deficiency, 170100 (3))
- PET100: green, (biallelic; Mitochondrial complex IV deficiency, 220110 (3))
- PEX1: green, (biallelic; Peroxisome biogenesis disorder 1A (Zellweger), 214100)
- PEX10: green, (biallelic; Peroxisome biogenesis disorder 6A (Zellweger), 614870)
- PEX11B: green, (biallelic; Peroxisome biogenesis disorder 14B, 614920 (3))
- PEX12: green, (biallelic; Peroxisome biogenesis disorder 3A (Zellweger), 614859)
- PEX13 (peroxisomal biogenesis factor 13): green, (biallelic; Peroxisome biogenesis disorder 11A (Zellweger), 614883)
- PEX16: green, (biallelic; Peroxisome biogenesis disorder 8A, (Zellweger), 614876)
- PEX2: green, (biallelic; Peroxisome biogenesis disorder 5A (Zellweger), 614866)
- PEX26: green, (biallelic; Peroxisome biogenesis disorder 7A (Zellweger), 614872)
- PEX3: green, (biallelic; Peroxisome biogenesis disorder 10A (Zellweger), 614882)
- PEX5: green, (biallelic; Peroxisome biogenesis disorder 2A (Zellweger), 214110)
- PEX6: green, (biallelic; Peroxisome biogenesis disorder 4A (Zellweger), 614862)
- PEX7: green, (biallelic; Chondrodysplasia punctata, rhizomelic, type 1, 215100 (3))
- PFKM: green, (biallelic; Glycogen storage disease VII, 232800 (3))
- PGAP1: green, (biallelic; Mental retardation, autosomal recessive 42, 615802 (3), Autosomal recessive)
- PGAP2: green, (biallelic; Hyperphosphatasia with mental retardation syndrome 3, 614207 (3))
- PGAP3: green, (biallelic; Hyperphosphatasia with mental retardation syndrome 4, 615716 (3))
- PGK1: green, (x-linked; Phosphoglycerate kinase 1 deficiency, 300653 (3))
- PGM1 (phosphoglucomutase 1): green, (biallelic; Congenital disorder of glycosylation, type It, 614921 (3))
- PGM3: green, (biallelic; Immunodeficiency 23, 615816 (3))
- PHF6: green, (x-linked; Borjeson-Forssman-Lehmann syndrome, 301900 (3))
- PHF8: green, (x-linked; Mental retardation syndrome, X-linked, Siderius type, 300263 (3))
- PHGDH: green, (biallelic; Neu-Laxova syndrome1, 256520 (3))
- PHYH: green, (biallelic; Refsum disease, 266500 (3))
- PIEZO2: green, (biallelic; Arthrogryposis, distal, with impaired proprioception and touch, 617146 (3), Autosomal recessive)
- PIGA: green, (x-linked; Multiple congenital anomalies-hypotonia-seizures syndrome 2, 300868 (3))
- PIGG: green, (biallelic; Mental retardation, autosomal recessive 53, 616917 (3))
- PIGL: green, (biallelic; CHIME syndrome, 280000 (3))
- PIGN: green, (biallelic; Multiple congenital anomalies-hypotonia-seizures syndrome 1, 614080 (3))
- PIGO: green, (biallelic; Hyperphosphatasia with mental retardation syndrome 2, 614749 (3))
- PIGT: green, (biallelic; Multiple congenital anomalies-hypotonia-seizures syndrome 3)
- PIGV (phosphatidylinositol glycan anchor biosynthesis class V): green, (biallelic; Hyperphosphatasia with mental retardation syndrome 1, 239300 (3))
- PIP5K1C: red, (biallelic; Lethal congenital contractural syndrome 3, 611369 (3))
- PKHD1: green, (biallelic; Polycystic kidney and hepatic disease, 263200 (3))
- PKLR: green, (biallelic; Pyruvate kinase deficiency, 266200 (3))
- PLA2G6: green, (biallelic; Neurodegeneration with brain iron accumulation 2B, 610217 (3))
- PLAA: green, (biallelic; Neurodevelopmental disorder with progressive microcephaly, spasticity, and brain anomalies, 617527 (3), Autosomal recessive)
- PLCE1: green, (biallelic; Nephrotic syndrome, type 3, 610725 (3))
- PLEC: green, (biallelic; Epidermolysis bullosa simplex with pyloric atresia, 612138 (3))
- PLG: green, (biallelic; Plasminogen deficiency, type I, 217090 (3))
- PLOD1: green, (biallelic; Ehlers-Danlos syndrome, type VI, 225400 (3))
- PLOD2: green, (biallelic; Bruck syndrome 2, 609220 (3))
- PLP1: green, (x-linked; Pelizaeus-Merzbacher disease, 312080 (3))
- PLPBP: green, (biallelic; Epilepsy, early-onset, vitamin B6-dependent, 617290 (3), Autosomal recessive)
- PMM2: green, (biallelic; Congenital disorder of glycosylation, type Ia, 212065 (3))
- PMPCA: green, (biallelic; Spinocerebellar ataxia, autosomal recessive 2, 213200 (3))
- PNKP: green, (biallelic; Microcephaly, seizures, and developmental delay, 613402 (3))
- PNP: green, (biallelic; Immunodeficiency due to purine nucleoside phosphorylase deficiency, 613179 (3))
- PNPLA6: green, (biallelic; Boucher-Neuhauser syndrome, 215470 (3))
- PNPO (pyridoxamine 5'-phosphate oxidase): green, (biallelic; Pyridoxamine 5'-phosphate oxidase deficiency, 610090 (3))
- POC1A: green, (biallelic; Short stature, onychodysplasia, facial dysmorphism, and hypotrichosis, 614813 (3))
- POLA1: amber, (x-linked; Pigmentary disorder, reticulate, with systemic manifestations, X-linked, MIM#301220; Van Esch-O'Driscoll syndrome, MIM #301030)
- POLG: green, (biallelic; Mitochondrial DNA depletion syndrome 4A (Alpers type), 203700 (3))
- POLR1C: green, (biallelic; Treacher Collins syndrome 3, 248390 (3))
- POLR3A (RNA polymerase III subunit A): green, (biallelic; Leukodystrophy, hypomyelinating, 7, with or without oligodontia and/or hypogonadotropic hypogonadism, 607694 (3))
- POLR3B: green, (biallelic; Leukodystrophy, hypomyelinating, 8, with or without oligodontia and/or hypogonadotropic hypogonadism, 614381 (3))
- POMC: green, (biallelic; Obesity, adrenal insufficiency, and red hair due to POMC deficiency, 609734 (3))
- POMGNT1: green, (biallelic; Muscular dystrophy-dystroglycanopathy (congenital with brain and eye anomalies), type A, 3, 253280 (3))
- POMGNT2: green, (biallelic; Muscular dystrophy-dystroglycanopathy (congenital with brain and eye anomalies, type A, 8, 614830 (3))
- POMK: green, (biallelic; Muscular dystrophy-dystroglycanopathy (congenital with brain and eye anomalies), type A, 12, 615249 (3))
- POMP: green, (biallelic; Keratosis linearis with ichthyosis congenita and sclerosing keratoderma, 601952 (3))
- POMT1: green, (biallelic; Muscular dystrophy-dystroglycanopathy (congenital with brain and eye anomalies), type A, 1, 236670 (3))
- POMT2: green, (biallelic; Muscular dystrophy-dystroglycanopathy (congenital with brain and eye anomalies), type A, 2, 613150 (3))
- POP1: green, (biallelic; Anauxetic dysplasia 2, 617396 (3), Autosomal recessive)
- POR: green, (biallelic; Antley-Bixler syndrome with genital anomalies and disordered steroidogenesis, 201750 (3))
- POU1F1: green, (biallelic; Pituitary hormone deficiency, combined, 1, 613038 (3))
- PPA2: green, (biallelic; Sudden cardiac failure, infantile, 617222 (3), Autosomal recessive)
- PPIB: green, (biallelic; Osteogenesis imperfecta, type IX, #259440)
- PPT1: green, (biallelic; Ceroid lipofuscinosis, neuronal, 1, 256730 (3))
- PQBP1: green, (x-linked; Renpenning syndrome, 309500 (3))
- PRDM12: green, (biallelic; Neuropathy, hereditary sensory and autonomic, type VIII, 616488 (3), Autosomal recessive)
- PRDM5: green, (biallelic; Brittle cornea syndrome 2, 614170 (3))
- PRF1 (perforin 1): green, (biallelic; Hemophagocytic lymphohistiocytosis, familial, 2, 603553 (3))
- PRG4: green, (biallelic; Camptodactyly-arthropathy-coxa vara-pericarditis syndrome, 208250 (3))
- PRICKLE1: green, (biallelic; Epilepsy, progressive myoclonic 1B, 612437 (3))
- PRKRA: green, (biallelic; Dystonia 16, MIM#612067) PMID:29279192 PMID:25142429
- PROC: green, (biallelic; Thrombophilia due to protein C deficiency, autosomal recessive, 612304 (3))
- PROP1: green, (biallelic; Pituitary hormone deficiency, combined, 2, 262600 (3))
- PROS1: green, (biallelic; Thrombophilia due to protein S deficiency, autosomal recessive, 614514 (3))
- PRPS1: green, (x-linked; Arts syndrome, 301835 (3))
- PRUNE1: green, (biallelic; Neurodevelopmental disorder with microcephaly, hypotonia, and variable brain anomalies, 617481 (3), Autosomal recessive)
- PRX: green, (biallelic; Dejerine-Sottas disease, 145900 (3))
- PSAP: green, (biallelic; Metachromatic leukodystrophy due to SAP-b deficiency, 249900 (3))
- PSAT1: green, (biallelic; Neu-Laxova syndrome 2, 616038 (3))
- PSMB8: green, (biallelic; Autoinflammation, lipodystrophy, and dermatosis syndrome, 256040 (3))
- PSPH: green, (biallelic; Phosphoserine phosphatase deficiency, 614023 (3))
- PTH1R: green, (biallelic; Chondrodysplasia, Blomstrand type, 215045 (3))
- PTPN23: red, (biallelic; Neurodevelopmental disorder and structural brain anomalies with or without seizures and spasticity, MIM# 618890) PMID:31395947 PMID:29899372
- PTS: green, (biallelic; Hyperphenylalaninemia, BH4-deficient, A, 261640 (3))
- PUS1: green, (biallelic; Mitochondrial myopathy and sideroblastic anemia 1, 600462 (3))
- PUS7: red, (biallelic; Intellectual developmental disorder with abnormal behavior, microcephaly, and short stature; OMIM #618342) PMID:30526862 PMID:30778726
- PXDN: green, (biallelic; Corneal opacification and other ocular anomalies, 269400 (3))
- PYCR1: green, (biallelic; Cutis laxa, autosomal recessive, type IIB, 612940 (3))
- PYCR2: green, (biallelic; Leukodystrophy, hypomyelinating, 10, 616420 (3))
- PYROXD1: green, (biallelic; Myopathy, myofibrillar, 8, 617258 (3), Autosomal recessive)
- QARS1: green, (biallelic; Microcephaly, progressive, seizures, and cerebral and cerebellar atrophy, 615760 (3))
- QDPR: green, (biallelic; Hyperphenylalaninemia, BH4-deficient, C, 261630 (3))
- RAB18: green, (biallelic; Warburg micro syndrome 3, 614222 (3))
- RAB23: green, (biallelic; Carpenter syndrome, 201000 (3))
- RAB27A: green, (biallelic; Griscelli syndrome, type 2, 607624 (3))
- RAB33B: green, (biallelic; Smith-McCort dysplasia 2, 615222 (3))
- RAB39B: green, (x-linked; Mental retardation, X-linked 72, 300271 (3))
- RAB3GAP1: green, (biallelic; Warburg micro syndrome 1, 600118 (3))
- RAB3GAP2: green, (biallelic; Warburg micro syndrome 2, 614225 (3))
- RAD50: green, (biallelic; Nijmegen breakage syndrome-like disorder, 613078 (3))
- RAG1: green, (biallelic; Severe combined immunodeficiency, B cell-negative, 601457 (3))
- RAG2: green, (biallelic; Severe combined immunodeficiency, B cell-negative, 601457 (3))
- RAPSN: green, (biallelic; Fetal akinesia deformation sequence, 208150 (3))
- RARB (retinoic acid receptor beta): green, (biallelic; Microphthalmia, syndromic 12, 615524 (3), Autosomal recessive)
- RARS1: green, (biallelic; Leukodystrophy, hypomyelinating, 9, 616140 (3))
- RARS2: green, (biallelic; Pontocerebellar hypoplasia, type 6, 611523 (3))
- RAX: green, (biallelic; Microphthalmia, isolated 3, 611038 (3))
- RBBP8: green, (biallelic; Seckel syndrome 2, 606744 (3))
- RBCK1: green, (biallelic; Polyglucosan body myopathy 1 with or without immunodeficiency, 615895 (3))
- RBM10 (RNA binding motif protein 10): green, (x-linked; TARP syndrome, 311900 (3))
- RCBTB1: green, (biallelic; Retinal dystrophy with or without extraocular anomalies, 617175 (3), Autosomal recessive)
- RD3: green, (biallelic; Leber congenital amaurosis 12, 610612 (3))
- RDH12: green, (biallelic; Leber congenital amaurosis 13, 612712 (3))
- RECQL4: green, (biallelic; Baller-Gerold syndrome, 218600 (3))
- REEP6: green, (biallelic; Retinitis pigmentosa 77, 617304 (3), Autosomal recessive)
- REN: green, (biallelic; Renal tubular dysgenesis, 267430 (3))
- RETREG1 (reticulophagy regulator 1): green, (biallelic; Neuropathy, hereditary sensory and autonomic, type IIB, 613115 (3))
- RFT1: green, (biallelic; Congenital disorder of glycosylation, type In, 612015 (3))
- RFX6: green, (biallelic; Mitchell-Riley syndrome, 615710 (3))
- RFXANK: green, (biallelic; MHC class II deficiency, complementation group B, 209920 (3))
- RFXAP (regulatory factor X associated protein): green, (biallelic; Bare lymphocyte syndrome, type II, complementation group D, 209920 (3))
- RIN2: green, (biallelic; Macrocephaly, alopecia, cutis laxa, and scoliosis, 613075 (3))
- RIPK4: green, (biallelic; Popliteal pterygium syndrome 2, lethal type, 263650 (3))
- RLIM: green, (x-linked; Mental retardation, X-linked 61, 300978 (3), X-linked recessive)

Parent terms: is a Screening
